# WP364 IL 6 signaling pathway

Organism: Homo sapiens
Source: miEAA, miRWalk Pathways mature

microRNAs (121):
- hsa-let-7a-5p
- hsa-let-7b-5p
- hsa-let-7c-5p
- hsa-let-7d-5p
- hsa-let-7e-5p
- hsa-let-7f-5p
- hsa-let-7g-5p
- hsa-miR-1-3p
- hsa-miR-100-5p
- hsa-miR-101-3p
- hsa-miR-103a-3p
- hsa-miR-106b-5p
- hsa-miR-122-5p
- hsa-miR-1226-3p
- hsa-miR-124-3p
- hsa-miR-125b-5p
- hsa-miR-126-3p
- hsa-miR-127-3p
- hsa-miR-128-3p
- hsa-miR-1301-3p
- hsa-miR-130b-5p
- hsa-miR-133a-3p
- hsa-miR-135a-5p
- hsa-miR-141-3p
- hsa-miR-142-3p
- hsa-miR-143-3p
- hsa-miR-145-5p
- hsa-miR-146a-5p
- hsa-miR-149-3p
- hsa-miR-155-5p
- hsa-miR-15b-5p
- hsa-miR-16-5p
- hsa-miR-17-5p
- hsa-miR-181a-5p
- hsa-miR-181b-5p
- hsa-miR-181c-5p
- hsa-miR-181d-5p
- hsa-miR-183-5p
- hsa-miR-185-5p
- hsa-miR-192-5p
- hsa-miR-193b-3p
- hsa-miR-194-5p
- hsa-miR-195-5p
- hsa-miR-196a-5p
- hsa-miR-199a-3p
- hsa-miR-199a-5p
- hsa-miR-200a-3p
- hsa-miR-200b-3p
- hsa-miR-200c-3p
- hsa-miR-203a-3p
- hsa-miR-204-5p
- hsa-miR-20a-5p
- hsa-miR-20b-5p
- hsa-miR-21-5p
- hsa-miR-215-5p
- hsa-miR-218-5p
- hsa-miR-221-3p
- hsa-miR-23a-3p
- hsa-miR-23b-3p
- hsa-miR-24-3p
- hsa-miR-25-3p
- hsa-miR-26a-5p
- hsa-miR-26b-5p
- hsa-miR-28-5p
- hsa-miR-296-3p
- hsa-miR-29a-3p
- hsa-miR-29b-3p
- hsa-miR-29c-3p
- hsa-miR-302a-3p
- hsa-miR-302b-3p
- hsa-miR-302c-3p
- hsa-miR-302d-3p
- hsa-miR-30a-5p
- hsa-miR-30b-5p
- hsa-miR-30c-5p
- hsa-miR-30d-5p
- hsa-miR-320a-3p
- hsa-miR-320b
- hsa-miR-324-3p
- hsa-miR-330-5p
- hsa-miR-335-5p
- hsa-miR-337-3p
- hsa-miR-346
- hsa-miR-34a-5p
- hsa-miR-365a-3p
- hsa-miR-375-3p
- hsa-miR-376a-3p
- hsa-miR-378a-3p
- hsa-miR-383-5p
- hsa-miR-423-3p
- hsa-miR-424-5p
- hsa-miR-425-5p
- hsa-miR-429
- hsa-miR-433-3p
- hsa-miR-449a
- hsa-miR-449b-5p
- hsa-miR-451a
- hsa-miR-483-5p
- hsa-miR-484
- hsa-miR-489-3p
- hsa-mir-491
- hsa-miR-491-5p
- hsa-miR-497-5p
- hsa-miR-519a-3p
- hsa-miR-590-3p
- hsa-miR-615-3p
- hsa-miR-652-3p
- hsa-miR-663a
- hsa-miR-671-5p
- hsa-miR-7-5p
- hsa-miR-766-3p
- hsa-miR-769-5p
- hsa-miR-877-3p
- hsa-miR-877-5p
- hsa-miR-9-5p
- hsa-miR-92a-3p
- hsa-miR-92b-3p
- hsa-miR-93-3p
- hsa-miR-93-5p
- hsa-miR-935
- hsa-miR-98-5p
